ERCC6 (Homo sapiens): relations recorded in MSigDB transcription factor motif sets

ERCC6 has its expression controlled by ELK1; ETS1; ETV7; MYC; NRF1; TCF3.